# positive regulation of hydrogen peroxide-mediated programmed cell death (GO:1901300)

Organism: Homo sapiens
Source: miEAA, GO Annotations indirect mature

microRNAs (5):
hsa-miR-22-3p hsa-miR-675-5p hsa-miR-335-5p hsa-miR-548m hsa-miR-181a-5p
